Organism: Homo sapiens
Source: miEAA, miRTarBase mature

microRNAs (4):
hsa-miR-215-5p, hsa-miR-218-5p, hsa-miR-100-5p, hsa-miR-192-5p

microRNA set: CCZ1B
